# Capn8

Organism: Rattus norvegicus
Source: miEAA, miRTarBase mature

microRNAs (9):
rno-let-7e-5p rno-miR-101a-3p rno-miR-101b-3p rno-miR-132-3p rno-miR-21-5p rno-miR-301a-3p rno-miR-34a-5p rno-miR-382-5p rno-miR-7a-5p
